# CHD6

Organism: Homo sapiens
Source: Harmonizome dataset Pathway Commons Protein-Protein Interactions
Set type: interacting protein
Association: protein-protein associations from low-throughput or high-throughput protein-protein interaction data
Measurement: association by data aggregation

chromodomain helicase DNA binding protein 6. This gene encodes a member of the SNF2/RAD54 helicase protein family. The encoded protein contains two chromodomains, a helicase domain, and an ATPase domain. Several multi-subunit protein complexes remodel chromatin to allow patterns of cell type-specific gene expression, and the encoded protein is thought to be a core member of one or more of these chromatin remodeling complexes. The encoded protein may function as a transcriptional repressor and is involved in the cellular repression of influenza virus replication. [provided by RefSeq, Jul 2013] (NCBI Entrez Gene Database, 84181)

Genes (54):
- AIRE (autoimmune regulator)
- ARAF (A-Raf proto-oncogene, serine/threonine kinase)
- ATXN1L (ataxin 1 like)
- C1QBP (complement C1q binding protein)
- CAND1 (cullin associated and neddylation dissociated 1)
- CHD3 (chromodomain helicase DNA binding protein 3)
- DDX17 (DEAD-box helicase 17)
- DDX5 (DEAD-box helicase 5)
- DYNLL1 (dynein light chain LC8-type 1)
- EFTUD2 (elongation factor Tu GTP binding domain containing 2)
- GCN1 (GCN1 activator of EIF2AK4)
- GEMIN5 (gem nuclear organelle associated protein 5)
- H2AC6 (H2A clustered histone 6)
- H2BC17 (H2B clustered histone 17)
- H3-4 (H3.4 histone, cluster member)
- IPO7 (importin 7)
- KPNB1 (karyopherin subunit beta 1)
- LMNB1 (lamin B1)
- MCM2 (minichromosome maintenance complex component 2)
- MCM5 (minichromosome maintenance complex component 5)
- MCM6 (minichromosome maintenance complex component 6)
- MSH2 (mutS homolog 2)
- MSH6 (mutS homolog 6)
- MYBBP1A (MYB binding protein 1a)
- NASP (nuclear autoantigenic sperm protein)
- NFE2L2 (NFE2 like bZIP transcription factor 2)
- NOP56 (NOP56 ribonucleoprotein)
- NUP93 (nucleoporin 93)
- PABPC1 (poly(A) binding protein cytoplasmic 1)
- PARP1 (poly(ADP-ribose) polymerase 1)
- PCNA (proliferating cell nuclear antigen)
- POLR2A (RNA polymerase II subunit A)
- POLR2B (RNA polymerase II subunit B)
- PRKDC (protein kinase, DNA-activated, catalytic subunit)
- RAD21 (RAD21 cohesin complex component)
- RANBP2 (RAN binding protein 2)
- RANBP9 (RAN binding protein 9)
- RUVBL2 (RuvB like AAA ATPase 2)
- SMC1A (structural maintenance of chromosomes 1A)
- SMC3 (structural maintenance of chromosomes 3)
- SNRPB (small nuclear ribonucleoprotein polypeptides B and B1)
- SNRPD3 (small nuclear ribonucleoprotein D3 polypeptide)
- SOX2 (SRY-box transcription factor 2)
- SRSF1 (serine and arginine rich splicing factor 1)
- SRSF2 (serine and arginine rich splicing factor 2)
- SRSF3 (serine and arginine rich splicing factor 3)
- SUPT16H (SPT16 homolog, facilitates chromatin remodeling subunit)
- TOLLIP (toll interacting protein)
- TOP2A (DNA topoisomerase II alpha)
- TRIM28 (tripartite motif containing 28)
- UBC (ubiquitin C)
- XPO1 (exportin 1)
- XPOT (exportin for tRNA)
- ZFYVE9 (zinc finger FYVE-type containing 9)

Link: http://www.ncbi.nlm.nih.gov/gene/84181
